spinal canal and spinal cord meningioma
Homo sapiens, Harmonizome dataset DISEASES Text-mining Gene-Disease Association Evidence Scores

Set type: disease
Association: gene-disease associations from automated text-mining of biomedical literature
Measurement: association by text-mining

Genes (12):
CYP4F22, NF2, SMARCE1, CBL, PGR, IGF2, CHGA, NF1, SST, ENO2, TG, CDH1
